SIAVL(WBbt:0004985)
Caenorhabditis elegans, WormEnrichr library Anatomic Associations WormBase 2018

Set type: genes associated with an anatomical structure

Genes (29):
goa-1, ser-2, lim-4, unc-17, ceh-24, ser-3, unc-93, unc-47, pdf-1, ceh-17, rig-6, grk-2, lgc-58, cog-1, ser-6, ace-4, sup-9, syg-1, vab-8, dop-2, ace-3, unc-7, sro-1, acr-15, unc-9,
cho-1, dop-3, unc-103, efn-2
